# ENDOCYTIC REGULATION VIA UBIQUITINATION 2

Organism: Homo sapiens
Source: Enrichr library CM4AI U2OS Protein Localization Assemblies
Set type: subunits of a protein complex or assembly
Resource: https://cm4ai.org/

Genes (14):
TNPO2 UTP20 EXOC4 MDN1 DCUN1D5 XPO6 NOC2L UBXN8 INTS3 SNX30 STAG2 TSG101 INTS4 ORC4
